# response to oxygen-glucose deprivation

Organism: Gallus gallus
Source: Gene Ontology annotations
Aspect: biological process
Evidence codes: IEA electronic annotation

Any process that results in a change in state or activity of a cell or an organism (in terms of movement, secretion, enzyme production, gene expression, etc.) as a result of the deprivation of oxygen and glucose.

Genes annotated directly (1):
- NPPC (natriuretic peptide C): involved in, IEA

Identifier: GO:0090649
Synonyms: response to OGD
Parent terms: is a response to nutrient levels; is a response to decreased oxygen levels
